Organism: Canis lupus familiaris
Source: Gene Ontology annotations
Aspect: molecular function
Evidence codes: IBA biological aspect of ancestor; IEA electronic annotation

Genes annotated directly (1):
- RTCA (RNA 3'-terminal phosphate cyclase): enables, IEA; IBA

GO term: RNA-3'-phosphate cyclase activity
Catalysis of the reaction: ATP + RNA 3'-terminal-phosphate = AMP + diphosphate + RNA terminal-2',3'-cyclic-phosphate.
Identifier: GO:0003963
Parent terms: is a cyclase activity; is a ligase activity, forming phosphoric ester bonds; is a catalytic activity, acting on RNA
